# Infundibulum basal layer cell, Interfollicular epidermis

Organism: Homo sapiens
Source: CellMarker 2.0
Tissue: Interfollicular epidermis
Condition: normal

Marker genes (1):
- TNFRSF19 (TNF receptor superfamily member 19): experiment (PMID 34358453)

Papers: Troy/Tnfrsf19 marks epidermal cells that govern interfollicular epidermal renewal and cornification. Stem cell reports 2021 (PMID 34358453)
